Organism: Homo sapiens
Source: singleCellBase
Tissue: Kidney

Markers, PMID 31303547 (16):
NUSAP1, H4C3, RPL35, UBE2S, CENPX, HMGB2, CENPF, BIRC5, TOP2A, UBE2C, CCNB1, CDC20, RPL21, COL2A1, ITGA8, SIX1

Markers, PMID 31303547 (5):
- ASPM (assembly factor for spindle microtubules)
- HMGB2 (high mobility group box 2)
- TOP2A (DNA topoisomerase II alpha)
- MKI67 (marker of proliferation Ki-67)
- AURKB (aurora kinase B)

Markers, PMID 31265809 (3):
LHX1, PAX2, PCNA

Cell type: Proliferating cells, Kidney
Subtypes: Proliferative committed np
Papers: Generation of Human PSC-Derived Kidney Organoids with Patterned Nephron Segments and a De Novo Vascular Network | In Vivo Developmental Trajectories of Human Podocyte Inform In Vitro Differentiation of Pluripotent Stem Cell-Derived Podocytes
